Organism: Homo sapiens
Source: Gene Ontology annotations
Aspect: biological process
Evidence codes: ISS sequence or structural similarity

Genes annotated directly (1):
- PAX2 (paired box 2): involved in, ISS

GO term: optic chiasma development
The developmental process pertaining to the progression of the optic chiasm from its initial formation to the mature structure. The process begins when the pathfinding of the axons of the developing optic nerve cause some axons to cross at the midline of the brain and ends when the axons are mature.
Identifier: GO:0061360
Synonyms: optic chiasm development
Parent terms: is a animal gross anatomical part developmental process; part of optic nerve development
